regulation of primitive erythrocyte differentiation
Danio rerio, Gene Ontology annotations

Any process that modulates the rate, frequency, or extent of primitive erythrocyte differentiation. Primitive erythrocyte differentiation occurs as part of the process of primitive hemopoiesis.

Identifier: GO:0010725
Synonyms: regulation of primitive erythropoeisis; regulation of primitive RBC differentiation; regulation of primitive red blood cell differentiation
Parent terms: is a regulation of erythrocyte differentiation
Regulates: regulates primitive erythrocyte differentiation
Aspect: biological process
Evidence codes: IGI genetic interaction; IMP mutant phenotype

Genes annotated directly (3):
- epoa (erythropoietin a): acts upstream of or within, IMP PMID:38450920
- klf1 (KLF transcription factor 1): acts upstream of or within, IGI with ZFIN:ZDB-GENO-240730-17 PMID:37563131; IGI with ZFIN:ZDB-GENO-240730-21 PMID:37563131
- nfe2 (nuclear factor, erythroid 2): acts upstream of or within, IMP PMID:27716579
